Organism: Homo sapiens
Source: Probes & Drugs

Targets (4):
- PPARD (peroxisome proliferator activated receptor delta): cellular pActivity 5.52
- NR1H4 (nuclear receptor subfamily 1 group H member 4): cellular pActivity 8.1
- GPBAR1 (G protein-coupled bile acid receptor 1): cellular pActivity 4.52
- PPARG (peroxisome proliferator activated receptor gamma): cellular pActivity 5.52

Compound: CHEMBL3335672
